Set: abnormal marginal zone b cell morphology
Species: Mus musculus (genes given as human orthologs)
Database: Harmonizome dataset MPO Gene-Phenotype Associations
Description: any structural anomaly of a CD23-negative, CD21-positive B cell of the marginal zone of the spleen expressing a B cell receptor usually reactive to bacterial cell wall components or senescent self components such as oxidized-LDL (Mammalian Phenotype Ontology, MP_0008180)
Link: http://www.informatics.jax.org/searches/Phat.cgi?id=MP:0008180
Set type: phenotype
Association: gene-phenotype associations from phenotyping studies of knockout mice
Measurement: association by various assays depending on phenotype

Genes (77):
ACKR3 AIRE APOE ARHGEF1 ARID3A BACH2 BCL10 BCL2L11 BCL3 BIRC3 BLNK CD22 CD72 CD79A CD79B CDH17 CR2 CYLD DLK1 DOCK2 DOCK8 DTX1 EPS15 FAS FCMR
FLI1 GAPT GIT2 HAX1 IGHM IKZF3 IL2RB IRF8 LAIR1 LTA LTBR LYN MAML1 MFNG MTOR NEDD9 NFKB1 NFKB2 NFKBIA NFKBIB NFKBID NKX2-3 NOTCH2 NPY1R PARP14
PIK3CD PNP PRKCD PTPN2 PTPRJ RELA RGS1 RRAS2 SASH3 SFN SH2D3C SH3BP2 SIAE SIGLEC1 SPPL2A ST6GAL1 STK4 SYK TLR7 TLR8 TNFRSF13B TNFRSF13C TNFSF13B TRAF3IP2 UNC93B1
WAS ZEB1
